# PMC3702285-cddis2013211x6.pdf-63-SNAPC4 SNAPC4

Organism: Homo sapiens
Source: Enrichr library Rummagene transcription factors
Set type: gene sets mined from supplementary tables of open-access papers
Resource: https://rummagene.com/

Genes (38):
- PAN2 (poly(A) specific ribonuclease subunit PAN2)
- HYI (hydroxypyruvate isomerase (putative))
- RHBDL2 (rhomboid like 2)
- SF3B3 (splicing factor 3b subunit 3)
- OSR1 (odd-skipped related transcription factor 1)
- MKNK2 (MAPK interacting serine/threonine kinase 2)
- TIMELESS (timeless circadian regulator)
- STK24 (serine/threonine kinase 24)
- L3MBTL2 (L3MBTL histone methyl-lysine binding protein 2)
- KLHL7 (kelch like family member 7)
- NFKBIZ (NFKB inhibitor zeta)
- UHRF1 (ubiquitin like with PHD and ring finger domains 1)
- RPL39L (ribosomal protein L39 like)
- HAS2 (hyaluronan synthase 2)
- DHPS (deoxyhypusine synthase)
- NLRC5 (NLR family CARD domain containing 5)
- IL1A (interleukin 1 alpha)
- PRKDC (protein kinase, DNA-activated, catalytic subunit)
- GADD45G (growth arrest and DNA damage inducible gamma)
- CYP21A2 (cytochrome P450 family 21 subfamily A member 2)
- PRG4 (proteoglycan 4)
- MTFR2 (mitochondrial fission regulator 2)
- ILF3 (interleukin enhancer binding factor 3)
- CYP21A1P (cytochrome P450 family 21 subfamily A member 1, pseudogene)
- HNRNPA1L2 (heterogeneous nuclear ribonucleoprotein A1 like 2)
- HNRNPA1L3 (heterogeneous nuclear ribonucleoprotein A1 like 3)
- MLKL (mixed lineage kinase domain like pseudokinase)
- MCF2L (MCF.2 cell line derived transforming sequence like)
- ENPP1 (ectonucleotide pyrophosphatase/phosphodiesterase 1)
- HNRNPA1 (heterogeneous nuclear ribonucleoprotein A1)
- SALL2 (spalt like transcription factor 2)
- PTN (pleiotrophin)
- JMJD6 (jumonji domain containing 6, arginine demethylase and lysine hydroxylase)
- GSDMD (gasdermin D)
- CAMSAP1 (calmodulin regulated spectrin associated protein 1)
- ZBTB24 (zinc finger and BTB domain containing 24)
- ZMIZ2 (zinc finger MIZ-type containing 2)
- ADAMTSL1 (ADAMTS like 1)

Study: PMC3702285
